Cryptotanshinone
Homo sapiens, DSigDB

Evidence: PubChem bioassay activity

Targets (22):
- ALDH1A1 (aldehyde dehydrogenase 1 family member A1): Potency 12.5893 uM
- BAZ2B (bromodomain adjacent to zinc finger domain 2B): Potency 14.1254 uM
- CFTR (CF transmembrane conductance regulator)
- GMNN (geminin DNA replication inhibitor): Potency 18.3564 uM
- GSTO1 (glutathione S-transferase omega 1)
- KCNK3 (potassium two pore domain channel subfamily K member 3)
- LYPLA2 (lysophospholipase 2)
- MAPT (microtubule associated protein tau): Potency 12.5893 uM
- MITF (melanocyte inducing transcription factor)
- PAFAH1B3 (platelet activating factor acetylhydrolase 1b catalytic subunit 3)
- PAFAH2 (platelet activating factor acetylhydrolase 2)
- PLA2G7 (phospholipase A2 group VII)
- PLK1 (polo like kinase 1): Potency 26.6795 uM
- POLB (DNA polymerase beta): Potency 22.3872 uM
- POLH (DNA polymerase eta): Potency 35.4813 uM
- POLI (DNA polymerase iota): Potency 22.3872 uM
- SMAD3 (SMAD family member 3): Potency 4.4668 uM
- STAT1 (signal transducer and activator of transcription 1)
- TDP1 (tyrosyl-DNA phosphodiesterase 1): Potency 5.1735 uM
- UCHL5 (ubiquitin C-terminal hydrolase L5)
- USP1 (ubiquitin specific peptidase 1): Potency 31.6228 uM
- VDR (vitamin D receptor): Potency 11.2202 uM; Potency 19.9526 uM; Potency 25.1189 uM; Potency 28.1838 uM
